Organism: Rattus norvegicus
Source: Gene Ontology annotations
Aspect: biological process
Evidence codes: IBA biological aspect of ancestor; IDA direct assay; IEA electronic annotation; IMP mutant phenotype; ISO sequence orthology; ISS sequence or structural similarity; NAS non-traceable author statement; TAS traceable author statement

Genes annotated directly (24):
- Stxbp1 (syntaxin binding protein 1): acts upstream of or within, ISO | involved in, IEA
- Snap91 (synaptosome associated protein 91): involved in, ISO
- Lin7b (lin-7 cell polarity scaffold B): acts upstream of or within, ISO | involved in, IBA
- Cacna1f (calcium voltage-gated channel subunit alpha1 F): involved in, NAS PMID:11526344
- Syt4 (synaptotagmin 4): acts upstream of or within, ISO | involved in, NAS PMID:7892240
- Doc2g (double C2-like domains, gamma): involved in, IEA
- Nrxn2 (neurexin 2): acts upstream of or within, ISO | involved in, ISS
- Ppfia3 (PPFI scaffold protein A3): involved in, IMP PMID:11797009
- Ap3m2 (adaptor related protein complex 3 subunit mu 2): involved in, NAS PMID:8076832
- Lin7c (lin-7 cell polarity scaffold C): acts upstream of or within, ISO | involved in, IBA
- Doc2a (double C2 domain alpha): involved in, IEA
- Syn1 (synapsin I): acts upstream of or within, ISO | involved in, TAS PMID:12184851; IEA
- Rab15 (RAB15, member RAS oncogene family): involved in, TAS PMID:1313420
- Syn2 (synapsin II): acts upstream of or within, ISO | involved in, IEA; ISS
- Doc2b (double C2 domain beta): involved in, IEA
- Ptprn2 (protein tyrosine phosphatase, receptor type N2): involved in, ISS; ISO
- Lin7a (lin-7 cell polarity scaffold A): acts upstream of or within, ISO | involved in, IBA
- Unc13a (unc-13 homolog A): involved in, IDA PMID:7559667
- Nos1ap (nitric oxide synthase 1 adaptor protein): involved in, NAS PMID:9459447
- Nrxn1 (neurexin 1): acts upstream of or within, ISO | involved in, ISS
- Cltb (clathrin, light chain B): involved in, NAS PMID:3563513
- Rims4 (regulating synaptic membrane exocytosis 4): involved in, NAS PMID:12620390
- Brsk1 (BR serine/threonine kinase 1): involved in, IMP PMID:16630837
- Syn3 (synapsin III): involved in, TAS PMID:9593663; IEA

Genes annotated directly: acts upstream of or within, ISO (10):
Rims2 Wnt7a Ppt1 Cacna1b Dvl1 Syt1 Dgki Snap25 Nrxn3 Rims1

Further genes annotated to more specific terms (62):
Apba1 Apba2 Best1 Cacna1a Cadps Cadps2 Cplx1 Cplx2 Cplx3 Cplx4 Crh Efr3a Erc1 Erc2 Kcnj8 Napa Nf1 Nr4a1 Otof P2rx7 Pak1 Pnoc Prkaca Prrt2 Rab3a
Reln Rims3 Rph3a Rph3al Slc6a9 Snap23 Snap29 Snap47 Snapin Snca Sptbn2 Stx11 Stx1a Stx1b Stx2 Stx7 Stxbp2 Stxbp3 Sv2a Synj1 Syt10 Syt11 Syt12 Syt13 Syt2
Syt3 Syt5 Syt7 Syt8 Syt9 Trim9 Unc13b Unc13c Vamp1 Vamp2 Vamp7 Xbp1

GO term: neurotransmitter secretion
The regulated release of neurotransmitter from the presynapse into the synaptic cleft via calcium-regulated exocytosis during synaptic transmission.
Identifier: GO:0007269
Synonyms: neurotransmitter release; neurotransmitter secretory pathway
Parent terms: is a neurotransmitter transport; is a establishment of localization in cell; is a signal release from synapse; part of chemical synaptic transmission
Child terms with annotated genes: neurotransmitter secretion involved in regulation of skeletal muscle contraction (1); synaptic vesicle exocytosis (63); spontaneous exocytosis of neurotransmitter (2); serotonin secretion, neurotransmission (1); gamma-aminobutyric acid secretion, neurotransmission (5); glutamate secretion, neurotransmission (3); glycine secretion, neurotransmission (1); spontaneous neurotransmitter secretion (7); evoked neurotransmitter secretion (2); synchronous neurotransmitter secretion (1)
